Organism: Mus musculus
Source: MSigDB 2026.2.Mm, Mammalian Phenotype Ontology

Members (5):
- Tgfbr2 (transforming growth factor, beta receptor II)
- Efemp2 (epidermal growth factor-containing fibulin-like extracellular matrix protein 2)
- Fbn1 (fibrillin 1)
- Tgfbr1 (transforming growth factor, beta receptor I)
- Mus81 (MUS81 structure-specific endonuclease subunit)

Gene list: MP_ASCENDING_AORTA_ANEURYSM
a protruding sac formed by the dilation of the wall of the of the part of the aorta that arises from the base of the left ventricle and extends upward to the aortic arch, resulting from a weakening of the vessel wall
Exact source: MP:0010661
